GO0004095 carnitine o palmitoyltransferase activity
Homo sapiens, miEAA, miRWalk GO mature

microRNAs (9):
- hsa-miR-378a-3p
- hsa-miR-615-3p
- hsa-miR-370-3p
- hsa-miR-1229-3p
- hsa-miR-335-5p
- hsa-miR-155-5p
- hsa-miR-197-3p
- hsa-miR-16-5p
- hsa-miR-34a-5p
